# BCKDK (branched chain keto acid dehydrogenase kinase)

Organism: Homo sapiens
Source: KEA3, STRING.bind library
Content: physical partners from STRING

Interacting proteins (18):
OGDH, OGDHL, DBT, SUCLG2, PDHA2, DLD, KCNH1, TRAF4, BCKDHA, PDHB, PDHA1, DLST, DHTKD1, MAP3K4, BCKDHB, KCNH5, KGD4, FH
